Organism: Homo sapiens
Source: Harmonizome dataset DisGeNET Gene-Disease Associations
Set type: disease
Association: gene-disease associations curated from genetic association studies
Measurement: genetic association by data aggregation from genome-wide association and other genetic association studies

Genes (8):
COMT, EBPL, ELK3, FMR1, HTR1A, MAOA, SLC1A3, SLC6A4

Set: Emotional Dysfunction
Link: https://www.disgenet.org/browser/0/1/0/C0743479
